Organism: Xenopus laevis
Source: Alliance of Genome Resources disease annotations
Evidence codes: IEA electronic annotation

Associated genes (2):
- kcnd3.S (potassium channel, voltage gated Shal related subfamily D, member 3 S homeolog): implicated via orthology, IEA based on KCND3 (Hsa)
- kcnd3.L (potassium channel, voltage gated Shal related subfamily D, member 3 L homeolog): implicated via orthology, IEA based on KCND3 (Hsa)

Disease: Brugada syndrome 9
A Brugada syndrome that has material basis in heterozygous mutation in the KCND3 gene on chromosome 1p13.
Identifier: DOID:0110226
Synonyms: BRGDA9
Parent terms: is a Brugada syndrome; is a autosomal dominant disease
